# polyubiquitin modification-dependent protein binding

Organism: Xenopus tropicalis
Source: Gene Ontology annotations
Aspect: molecular function
Evidence codes: IBA biological aspect of ancestor; IEA electronic annotation; ISS sequence or structural similarity

Binding to a protein upon poly-ubiquitination of the target protein.

Genes annotated directly (6):
- rad23b (RAD23 homolog B, nucleotide excision repair protein): enables, IEA; IBA
- abraxas2 (abraxas 2, BRISC complex subunit): enables, ISS; IBA
- brcc3 (BRCA1/BRCA2-containing complex subunit 3): enables, ISS; IBA
- babam2 (BRISC and BRCA1 A complex member 2): enables, ISS
- abraxas1 (abraxas 1, BRCA1 A complex subunit): enables, ISS; IBA
- ubac1 (UBA domain containing 1): enables, ISS

Genes annotated directly: enables, IBA (36):
psmd4, mysm1, LOC116407533, LOC116408710, LOC116407532, LOC101732098, mpnd, LOC116407743, vcp, LOC116407534, LOC116408069, LOC101732851, sprtn, ubqln4, LOC101732909, LOC116408078, LOC100485137, LOC105948375, LOC116407689, LOC101733166, LOC100490068, LOC100485835, ufd1, afg2b, LOC116408712,
LOC105948379, LOC116407963, LOC100489893, LOC105948377, bag6, ubqln1, ubl7, zfand6, sprtnl2, LOC100498470, LOC116407805

Further genes annotated to more specific terms (13):
otud7b ikbkg zranb1 tnip2 optn ubxn1 mindy1 mindy2 sqstm1 uimc1 tab2 rnf31 rnf168

Identifier: GO:0031593
Parent terms: is a modification-dependent protein binding
Child terms with annotated genes: K48-linked polyubiquitin modification-dependent protein binding (4); K63-linked polyubiquitin modification-dependent protein binding (11)
